regulation of cell-matrix adhesion
Homo sapiens, miEAA, miRPathDB GO Biological process mature

microRNAs (36):
- hsa-miR-29c-3p
- hsa-miR-203a-3p
- hsa-miR-148a-3p
- hsa-miR-146a-5p
- hsa-miR-195-5p
- hsa-miR-200c-3p
- hsa-miR-206
- hsa-miR-135a-5p
- hsa-miR-205-5p
- hsa-miR-200b-3p
- hsa-miR-429
- hsa-miR-487b-3p
- hsa-miR-125a-5p
- hsa-miR-296-5p
- hsa-miR-1-3p
- hsa-miR-6740-5p
- hsa-miR-126-3p
- hsa-miR-193a-3p
- hsa-miR-451a
- hsa-miR-34a-3p
- hsa-miR-16-5p
- hsa-miR-21-5p
- hsa-miR-214-3p
- hsa-miR-152-3p
- hsa-miR-574-3p
- hsa-miR-145-5p
- hsa-miR-155-5p
- hsa-miR-9-5p
- hsa-miR-27a-5p
- hsa-miR-29a-3p
- hsa-miR-199a-5p
- hsa-miR-182-5p
- hsa-miR-31-5p
- hsa-miR-200a-3p
- hsa-miR-29b-3p
- hsa-miR-124-3p
